GO term: inositol diphosphate tetrakisphosphate diphosphatase activity
Species: Saccharomyces cerevisiae S288C
Database: Gene Ontology annotations
Description: Catalysis of the reaction: diphospho-1D-myo-inositol tetrakisphosphate + H2O = 1D-myo-inositol pentakisphosphate + phosphate.
Identifier: GO:0052840
Parent terms: is a diphosphoinositol-polyphosphate diphosphatase activity
Child terms with annotated genes: inositol-5-diphosphate-1,3,4,6-tetrakisphosphate diphosphatase activity (1)
Aspect: molecular function
Evidence codes: IBA biological aspect of ancestor

Genes annotated directly (2):
- OCA2 (Oca2p): enables, IBA
- SIW14 (putative tyrosine protein phosphatase SIW14): enables, IBA
